Organism: Homo sapiens
Source: Enrichr library GlyGen Glycosylated Proteins 2022
Set type: proteins carrying a glycan
Resource: https://www.glygen.org/

Genes (14):
FBN1, SERPINA3, FAP, KNG1, HGFAC, PON1, TNC, CD44, CP, HEG1, VTN, LAMC1, CD48, MERTK

Set: G23010ZW
